Organism: Homo sapiens
Source: DisGeNET, all sources
Class: Disease or Syndrome

Score below 0.1, mostly text-mined (6):
ATP6V1B1 CA1 CA2 GH1 SUCLA2 SLC19A2

Disease: Neural hearing loss
UMLS: C0155550
